keratosis palmoplantaris striata 3
Rattus norvegicus, Rat Genome Database disease ontology annotations

A keratosis palmoplantaris striata that has material basis in heterozygous mutation in the keratin-1 gene (KRT1) on chromosome 12q13.

Identifier: DOID:0081110
Synonyms: Keratosis Palmoplantaris Striata III; KPPS3; palmoplantar keratoderma, striate form 3; palmoplantar keratoderma, striate form III; PPKS3; SPPK3
Parent terms: is a autosomal dominant disease; is a keratosis palmoplantaris striata
Evidence codes: ISO sequence orthology

Genes annotated directly (1):
- Krt1 (keratin 1): ISO from CTD; ISO from OMIM; ISO from ClinVar PMID:25741868
